Experiment (factor, cell type, genome): CTCF MEDULLOBLASTOMA HG19
Species: Homo sapiens
Database: ChEA3, ENCODE ChIP-seq library
Content: genes bound by the factor in one ENCODE ChIP-seq experiment

Putative targets (1822):
AAAS, AADAT, AANAT, AARS2, ABCA15P, ABCA17P, ABCA2, ABCA3, ABCB7, ABCC10, ABCC5, ABCD2, ABCD4, ABCE1, ABHD5, ABHD6, ABLIM3, ABR, ACER2, ACKR3, ACO1, ACOT11, ACOT13, ACP2, ACTL8,
ACYP2, ADAM17, ADAM22, ADAM32, ADAMTS1, ADAMTSL5, ADAP1, ADCK5, ADCYAP1, ADCYAP1R1, ADD2, ADGRG6, ADNP, ADPRS, ADSS2, AFF1, AFMID, AGAP2-AS1, AGBL3, AGFG1, AGO1, AHCY, AKAP1, AKAP12, AKAP5,
AKR1B1, ALAD, ALCAM, ALDH5A1, ALDH6A1, ALDH7A1, ALG10, ALG13, ALG5, ALKBH2, ALKBH4, ALOXE3, ALPL, AMFR, AMMECR1L, ANAPC2, ANKH, ANKRD17, ANKRD18DP, ANKRD2, ANKRD20A1, ANKRD20A11P, ANKRD31, ANKRD36, ANKRD44,
ANKRD46, ANKRD52, ANKRD6, ANKRD63, ANKS6, ANO3, ANP32B, ANTXR1, ANXA2P2, ANXA7, AP1S3, AP2A2, AP4B1, AP4E1, APBA3, APBB2, API5, APOO, AQP3, AQR, ARF4, ARF6, ARG2, ARHGAP20, ARHGAP22,
ARHGAP29, ARHGAP40, ARHGDIA, ARHGEF16, ARL2, ARL2-SNX15, ARL4A, ARL8B, ARMC12, ARMC5, ARPC3, ARPP19, ARSA, ARSK, ARV1, ASB6, ASB8, ASF1A, ASNSD1, ATAD2B, ATG16L1, ATM, ATMIN, ATN1, ATP11C,
ATP5ME, ATP6V0B, ATP6V0D1, ATP6V1D, ATP6V1G1, ATP6V1G2, ATXN3, ATXN7L1, AURKAIP1, AXIN1, AZI2, B3GALT4, B3GLCT, B4GALNT1, B4GALT3, BACE1, BACE2, BAG1, BAHD1, BAK1, BAMBI, BARX2, BATF2, BBS5, BCAS4,
BCL2L1, BCL7C, BCRP2, BDH2, BECN1, BEND3, BEX1, BICDL3P, BIRC2, BIRC3, BLM, BLTP3A, BMPER, BMPR1B, BMS1P1, BNIP1, BNIP3L, BOD1L1, BOLA3, BOLA3-DT, BOLL, BORCS5, BPGM, BRD7, BRIX1,
BRWD1, BRWD3, BTBD17, BTBD18, BTC, BTD, C1QBP, C1QL4, C1R, C1RL, C1S, C2CD3, C2CD5, CA13, CAB39, CABP1, CACNG7, CAD, CADM1, CALB2, CALHM5, CALR3, CAMK2D, CAMK4, CAMLG,
CAMTA2, CAPN1, CAPN6, CARM1, CARS2, CASD1, CASK, CASP3, CASP7, CASTOR3P, CATSPER4, CATSPERD, CATSPERG, CBLN2, CBR4, CBS, CCBE1, CCDC127, CCDC13, CCDC142, CCDC144BP, CCDC149, CCDC163, CCDC59, CCDC6,
CCDC63, CCDC7, CCDC74B, CCDC83, CCDC88C, CCDC90B, CCNJ, CCPG1, CCR1, CCZ1, CCZ1B, CD274, CD80, CD8A, CDC14B, CDC25B, CDC37L1, CDC42BPG, CDC42SE1, CDC73, CDCA7, CDCA8, CDK17, CDK20, CDKN2A,
CDKN2B-AS1, CDKN3, CDS2, CEBPA, CEBPB, CECR3, CELF1, CELF2, CELF5, CEMIP2, CENPV, CEP104, CEP120, CEP135, CERCAM, CES3, CETN4P, CFAP251, CFAP58, CGB1, CGB2, CGRRF1, CHCHD5, CHD1L, CHD9,
CHEK2, CHGB, CHMP5, CHMP6, CHN1, CHRFAM7A, CHST14, CHST7, CIAO3, CIB2, CILK1, CISD3, CIZ1, CLCF1, CLDN1, CLDN6, CLGN, CLOCK, CLTB, CLU, CLUHP3, CLUL1, CLYBL, CMPK1, CNIH1,
CNNM3, CNNM4, CNOT7, CNPY2, CNTN5, COBLL1, COCH, COG2, COG6, COG8, COIL, COL6A4P1, COL8A2, COMMD2, COMTD1, COPS7A, COQ10A, COQ10B, COQ2, CORO1C, CPE, CPEB3, CPNE2, CPNE3, CPNE4,
CPSF1, CRACR2A, CRBN, CREB1, CREB3, CREB3L4, CREBBP, CREG2, CREM, CRIPT, CRISPLD1, CRLF3, CROCC, CRTAC1, CRTC3, CRYBB2P1, CSDE1, CSK, CSNK1G2, CSPP1, CT45A1, CT45A3, CT45A5, CT45A6, CT62,
CTNNA2, CTNND2, CTR9, CUL5, CUX1, CXCL3, CYB561D1, CYCSP52, CYP4V2, CYRIB, CYTOR, DAB2, DAGLA, DAPK1, DAZAP2, DBNDD1, DCAF17, DCLRE1B, DCTN1, DDOST, DDX18, DDX20, DDX46, DDX47, DDX52,
DDX6, DEF6, DEF8, DEFB123, DEK, DENND4B, DENND6B, DENR, DET1, DFFB, DGAT1, DGKD, DHRS11, DHRS13, DHRS7, DHX34, DHX8, DIP2B, DIRC3, DMAC2, DNAAF1, DNAJC11, DNLZ, DNM1, DNMBP,
DNMT3A, DNMT3B, DOC2GP, DOP1A, DPH7, DPP8, DPP9, DPY19L1, DPYSL3, DRAM1, DRC2, DTD1, DTNBP1, DTWD2, DUSP11, DUSP12, DYNC1I1, DYNC2H1, DYNLL1, EAF2, EARS2, ECD, ECE2, ECI1, EDAR,
EDN1, EEA1, EEF1A2, EEF2K, EFHD1, EHD1, EHD2, EHD3, EI24, EID2, EID2B, EIF1AX, EIF1AY, EIF1B, EIF1B-AS1, EIF2B4, EIF2D, EIF2S1, EIF3C, EIF3G, EIF4A3, EIF4E1B, EIF5B, ELAPOR2, ELAVL4,
ELMO1, ELMOD1, ELOVL7, EMID1, EML1, EML3, EML5, ENDOG, ENOX1, EOMES, EP400, EPDR1, EPHA1, EPN2, EPRS1, ERI1, ERI2, ERLIN2, ERMN, ERMP1, ERP29, ESAM, ESPL1, ESR1, ESS2,
ETS2, EXD1, EXD3, EXOG, EXOSC3, EXOSC6, EXT2, EXTL3, F2R, F5, FA2H, FADS1, FAF1, FAF2, FAM111A, FAM124A, FAM131C, FAM133B, FAM149B1, FAM162A, FAM171A2, FAM199X, FAM201A, FAM224B, FAM225A,
FAM225B, FAM3C, FAM43A, FAM47E-STBD1, FAM50B, FAM53B, FAM66A, FAM66B, FAM66C, FAM66D, FAM66E, FANCI, FASN, FASTKD5, FBLN1, FBXL21P, FBXL7, FBXO34, FBXO4, FBXO42, FBXO43, FBXO46, FBXO6, FBXO7, FBXW5,
FCHO2, FGD6, FGF7, FGF9, FGFBP2, FGFR1, FGFR4, FHIP2A, FHIP2B, FIBP, FITM2, FLNA, FLNB, FLOT2, FLRT3, FLT3LG, FMNL2, FNDC1, FNTB, FOXA3, FRA10AC1, FRG1, FRG1BP, FRMD6-AS1, FRMPD1,
FRS3, FSD1L, FSTL4, FTSJ3, FUCA1, FUT9, FUZ, FXN, FXR1, FXR2, FXYD7, FYN, GAA, GALK1, GALNT11, GALNT14, GALNT4, GALT, GAMT, GAS2L1, GATA6, GATAD1, GBA1, GCH1, GDE1,
GDF15, GDPD1, GEM, GEMIN4, GFM1, GGACT, GGNBP1, GGT7, GHITM, GJC3, GK5, GLB1L3, GLIPR1L2, GLTP, GMFB, GMPS, GNAI1, GNAS, GNB1L, GNB5, GNPDA1, GNPDA2, GOSR1, GOT2, GPAT4,
GPCPD1, GPHA2, GPKOW, GPR156, GPR160, GPR176, GPRC5A, GPRC5B, GPRIN1, GPSM2, GRAMD1C, GREB1L, GRIK4, GRIN2C, GRIN3A, GRIN3B, GRK2, GRM1, GRPR, GSS, GSTA1, GSTA2, GSTA4, GSTA5, GSTP1,
GTF2E2, GTF2H2, GTF2H2B, GTF2H2C, GTF2H2C_2, GTF2IRD2, GTF2IRD2B, GTPBP10, GTPBP4, GTSE1, GUCY2EP, GUK1, GULP1, GUSBP1, GUSBP4, GYG1, GYS1, H1-10, H1-10-AS1, H4C11, H4C12, H4C14, H4C15, H4C4, H4C5,
HACD1, HACE1, HACL1, HADHA, HADHB, HAUS7, HAX1, HBQ1, HCG25, HDDC3, HEATR5A, HEBP2, HECTD2, HECW2, HEXIM2, HGH1, HIBADH, HIBCH, HIC1, HIF1AN, HINT1, HINT3, HLCS, HM13, HMGB3P1,
HMGXB3, HNRNPK, HNRNPUL1, HOMER3, HOOK2, HOXC10, HPD, HS1BP3, HS3ST1, HSBP1L1, HSD17B6, HSD3B7, HSDL1, HSF2, HSPA4L, HTR1E, HTR7, HYCC2, HYDIN, HYOU1, IARS1, IBA57, IDH3G, IER2, IFFO1,
IFI27L2, IFI35, IFT38, IFT46, IGBP1, IGF1, IGFBP5, IKZF3, IL12A, IL1RAP, IL6R, IL6ST, IMPDH2, INKA2, INO80D, INPP5E, INSYN2B, INTS1, IPO9, IQCB1, IQCC, IQGAP2, IRAG1-AS1, IRAK1, IRAK2,
IRAK4, IRF9, ITGA1, ITGA10, ITGB3, ITM2C, ITPK1, ITPRID2, IVNS1ABP, IZUMO4, JADE1, JADE3, JAK2, JMJD1C, KAT2B, KAT5, KAT6B, KCNA4, KCNC1, KCNF1, KCNH1, KCNIP4, KCNJ11, KCNJ6, KCNT1,
KCNV1, KCTD12, KCTD18, KCTD19, KCTD6, KDELR1, KDM1A, KDM2A, KDM3B, KHK, KIAA1191, KIAA1328, KIF18B, KIF20B, KIF21A, KIF5A, KIF9-AS1, KIFAP3, KIFBP, KIFC3, KITLG, KLHDC2, KLHL11, KLHL27, KLHL3,
KLHL42, KREMEN2, KRTCAP2, KY, LAMA3, LAMB2, LAMC3, LAMTOR1, LATS2, LBX2, LENG1, LIMK2, LIN7B, LINC00240, LINC00254, LINC00466, LINC00891, LINC02389, LIX1, LMBR1L, LMBRD1, LMO1, LMTK2, LOH12CR2, LPAR1,
LPGAT1, LPIN3, LRRC15, LRRC20, LRRC36, LRRC4C, LRRC52, LRRC59, LRRC71, LRRC8C, LRRC8C-DT, LRRTM3, LRRTM4, LRWD1, LSM11, LUC7L2, LYPD6, MACROH2A2, MALL, MAML2, MAN2C1, MAP2, MAP2K1, MAP2K7, MAP3K10,
MAP3K15, MAP3K20, MAP3K5, MAP4K2, MAP4K4, MAP4K5, MAP6D1, MAP7, MAPK1, MAPK14, MAPK1IP1L, MAPK8IP3, MAPKBP1, MAPT, MARCHF3, MARCHF5, MARCHF7, MARS1, MAST1, MAT2B, MB, MBD2, MBTPS2, MCIDAS, MCM10,
MCM3AP-AS1, MDM2, MDP1, MEAF6, MECR, MED12L, MED23, MED4, MELTF, MELTF-AS1, MEST, METAP1, METTL2A, METTL2B, METTL5, METTL6, MFAP3L, MFGE8, MFSD11, MGAT4C, MICAL3, MICALL1, MICU3, MIEN1, MIF4GD,
MIMS1, MINDY2, MIPEP, MIR100HG, MIR130A, MIR1322, MIR1915, MIR197, MIR22, MIR2277, MIR330, MIR3939, MIR449C, MIR4521, MIR509-1, MIR548I2, MIR636, MIR718, MIR767, MIS18BP1, MKNK1, MKNK2, MLEC, MLLT11, MLNR,
MMAA, MMP10, MND1, MOB1B, MOB3A, MOB3B, MORF4L2, MPPED2, MREG, MRM1, MRPL17, MRPL23, MRPL34, MRPL38, MRPL39, MRPL58, MRPS2, MRPS30, MRPS33, MS4A15, MTCH2, MTDH, MTERF1, MTHFD1L, MTMR6,
MTMR9, MUS81, MYH7B, MYO18A, MYO19, MYO1B, MYO1D, MYO5A, MYO5B, MYO9A, MZT2A, MZT2B, N4BP1, N4BP2, N4BP2L2, NAA20, NABP2, NADK2, NAE1, NBN, NBPF10, NCBP2, NCEH1, NCKAP1, NCKIPSD,
NCOA3, NCOA4, NCOA5, NDRG3, NDST3, NDUFA6, NDUFA7, NDUFAB1, NDUFAF4, NDUFB10, NDUFB11, NDUFB3, NDUFB7, NDUFV1, NECAP2, NEDD4, NEK5, NEURL3, NEXMIF, NFE2L3, NFKBIA, NFKBIL1, NFS1, NFU1, NGFR,
NIP7, NIPAL3, NIPSNAP2, NKAP, NLE1, NLRX1, NMB, NME1-NME2, NMT2, NMU, NMUR1, NOB1, NOC3L, NOL11, NOL3, NOL7, NOL9, NOM1, NOMO1, NOMO2, NOMO3, NOP10, NOSIP, NOXA1, NPPC,
NPY1R, NPY2R, NR2C1, NR4A3, NRARP, NRG2, NRTN, NSG2, NSMCE4A, NSUN5P1, NTAN1, NTRK2, NUDCD3, NUDT17, NUDT22, NUDT3, NUS1, NXPH1, NXPH3, OAT, OCIAD2, OCRL, ODAD1, ODAD3, ODAD4,
OGFRL1, OLFML3, OMA1, OR1C1, OR2L13, OR4M2, OR5H15, OS9, OSBPL6, OSBPL7, OSGEPL1, OTUD3, OVCA2, OXR1, OXTR, P4HA1, PABPC4, PAFAH1B1, PAFAH2, PAIP2, PAK1, PAK2, PAK6, PALM2AKAP2, PALM3,
PANK2, PARK7, PARL, PARM1, PARP1, PARP3, PAXBP1, PBLD, PCCB, PCDH15, PCDHA1, PCDHA12, PCDHA3, PCDHA4, PCDHA6, PCDHA8, PCDHAC1, PCDHB10, PCDHB18P, PCDHB2, PCDHB7, PCDHB8, PCDHGA2, PCDHGC3, PCGEM1,
PCNA, PCNX1, PCP4, PCSK5, PDCD11, PDE3B, PDE4A, PDGFD, PDGFRL, PDRG1, PDS5A, PDS5B, PDSS2, PDZD9, PEG10, PELI1, PELI2, PEX1, PFDN4, PGAM1, PGBD2, PHAX, PHF24, PHKG1, PHLDA1,
PHTF2, PIERCE2, PIGC, PIGF, PIGH, PIGO, PIGT, PIGW, PIK3IP1, PIN1, PINK1, PIP5K1C, PIPOX, PIR, PKIG, PKN2, PKN3, PKNOX2, PLCB3, PLCE1, PLCXD2, PLEKHJ1, PLPP6, PLPPR4, PLPPR5,
PLXNB3, PMEPA1, PML, PMPCB, PNMA6A, PNMA6B, POFUT3, POLDIP3, POLM, POLR1F, POLR2C, POLR2D, POLR2H, POLR2J, POLR2J2, POLR2J3, POLR2J4, POLR3B, POLR3E, POU2F1, PPA2, PPARD, PPARG, PPIF, PPIP5K1,
PPM1F, PPME1, PPOX, PPP1CA, PPP1CB, PPP1R14A, PPP1R21, PPP1R9A, PPP2CB, PPP4C, PPP6C, PPT1, PRAME, PRDM1, PRDM4, PRDX4, PRDX5, PRICKLE2, PRICKLE3, PRKAA1, PRKAB2, PRKAG1, PRKCG, PRKCH, PRKCQ,
PRPF18, PRPF40B, PRPF6, PRR16, PRR23B, PRRC2C, PRSS30P, PSD3, PSMB4, PSMB7, PSMC3IP, PSMD11, PSMD3, PSMD6, PSMD8, PTGER1, PTGS2, PTK2, PTP4A2, PTPN18, PTPN9, PTPRE, PTPRK, PTPRM, PTPRU,
PUS7L, PXDC1, PXK, PXN, PXYLP1, PYGO2, PYROXD1, QDPR, QSER1, R3HCC1, RAB11A, RAB11FIP2, RAB12, RAB14, RAB1A, RAB21, RAB2B, RAB3IP, RABGGTA, RAD1, RAD51D, RAD54B, RADIL, RAI1, RALGAPA1,
RAPGEF3, RAPH1, RARS1, RASGEF1C, RASGRF2, RASGRP1, RAX, RBBP6, RBM10, RBM17, RBM19, RBM45, RBM48, RBM5-AS1, RCAN2, RCC2, REEP5, RELT, REPS1, RERG, RETREG2, REXO2, RFFL, RFK, RGMB,
RGPD5, RGPD6, RGPD8, RGS20, RGS6, RGS7BP, RGS9, RHCG, RHOC, RHOT1, RHOT2, RIGI, RIMBP3B, RIMS1, RINT1, RMDN1, RMDN3, RMI1, RMRP, RND3, RNF141, RNF144A, RNF146, RNF150, RNF152,
RNF2, RNF214, RNF216, RNF216P1, RNF217-AS1, RNF220, RNF224, RNF39, RNF43, RNF7, RNMT, RNPEPL1, RNU12, ROM1, ROMO1, ROR1, ROR2, RP9, RP9P, RPGR, RPIA, RPL10A, RPL11, RPL22L1, RPL23AP82,
RPL24, RPL26L1, RPL29, RPL36, RPL36A, RPL36A-HNRNPH2, RPL38, RPL5, RPLP0, RPP14, RPP40, RPRM, RPS10, RPS10-NUDT3, RPS15, RPS17, RPS20, RPS28, RPS3A, RPS4X, RRAGA, RRP1, RRS1, RSAD1, RSF1,
RSL24D1, RSPH1, RSPO2, RTN4R, RUBCN, RUFY2, RUFY4, RUNX1T1, RWDD3, SAAL1, SACK1D, SAE1, SARAF, SBDS, SBK2, SCAF11, SCAF8, SCAP, SCARA5, SCARNA2, SCG2, SCML2, SCN2A, SCN3A, SCNN1G,
SCO2, SCRN2, SDC1, SDHAP3, SEC14L1, SEC31A, SEC62, SECISBP2L, SELENOV, SELL, SEMA3F, SEMA3G, SEPTIN2, SEPTIN7P9, SERTAD2, SETBP1, SETD1A, SETDB1, SF3A3, SFI1, SFR1, SGCE, SGCZ, SGPL1, SGTA,
SH3BGRL3, SH3GL1, SH3GLB1, SH3RF1, SIRT1, SIRT3, SIRT4, SKIC3, SLC12A2, SLC13A2, SLC14A2, SLC16A1, SLC16A9, SLC19A2, SLC22A17, SLC25A15, SLC25A22, SLC25A37, SLC25A38, SLC25A4, SLC25A44, SLC25A48, SLC25A5-AS1, SLC25A51, SLC26A6,
SLC27A2, SLC29A3, SLC30A5, SLC31A2, SLC35A3, SLC35B2, SLC36A1, SLC37A4, SLC39A1, SLC48A1, SLC60A2, SLC61A1, SLC66A3, SLC6A15, SLITRK1, SLITRK6, SMARCC2, SMARCD1, SMCP, SMIM10L2B, SMPD2, SMTNL2, SMYD3, SNAPC5, SNAR-B1,
SNAR-B2, SNAR-G1, SNAR-G2, SNAR-H, SNCB, SNHG11, SNHG20, SNHG7, SNORA17A, SNORA52, SNORD111B, SNORD115-47, SNORD124, SNORD1C, SNORD32A, SNORD50A, SNORD50B, SNRNP40, SNRPD1, SNRPE, SNX10, SNX13, SNX17, SNX18, SNX19,
SNX3, SOCS2, SOCS4, SOCS5, SORCS2, SORL1, SOS1, SPAST, SPATA20, SPECC1, SPEF1, SPEF2, SPG11, SPINK2, SPOCD1, SPOCK1, SPPL3, SPRYD4, SPRYD7, SPSB4, SRD5A3, SRGAP1, SRGAP3, SRP9, SRRM3,
SRSF10, SRSF3, SRSF4, SRSF9, SRXN1, SSBP4, SSNA1, ST13, ST3GAL5, ST6GALNAC2, ST6GALNAC5, STAG1, STAG2, STAM2, STAMBPL1, STARD10, STARD7, STAU2, STEAP1, STEAP1B, STEAP2, STIP1, STK32A, STK4, STOML1,
STRBP, STRIP2, STXBP3, STYK1, SUFU, SUGT1P3, SULF2, SUMF2, SUPT20HL1, SUV39H2, SV2B, SVIL, SVIP, SWAP70, SYBU, SYCE3, SYN1, SYN3, SYNE2, SYNGR1, SYNJ2, SYNM, SYS1, TAB1, TADA1,
TADA2B, TAF12, TAF1C, TAFA2, TAFA4, TAMM41, TBC1D20, TBC1D21, TBC1D25, TBC1D9B, TBL2, TBX1, TBX21, TBX6, TCHP, TCTN3, TDRD7, TDRKH, TEAD3, TEF, TEKT2, TEN1, TEN1-CDK3, TEX261, TFAM,
TGM2, THAP2, THAP8, THOC2, THOC5, TIAM1, TIGD4, TIMCC, TIPARP, TIPARP-AS1, TIPRL, TK1, TLCD1, TLCD5, TLE3, TLL2, TLN1, TLR1, TLR10, TLR6, TM2D3, TM7SF3, TMBIM1, TMBIM4, TMC7,
TMCO6, TMED1, TMED3, TMED8, TMEM106A, TMEM106C, TMEM116, TMEM134, TMEM145, TMEM179B, TMEM18, TMEM184A, TMEM205, TMEM272, TMEM44, TMEM51, TMEM65, TMOD4, TMSB4Y, TMT1B, TMTC4, TNFRSF10A, TNFRSF11A, TNFRSF21, TNR,
TOM1, TOM1L1, TOMM22, TOMM6, TOMM7, TOR2A, TOX4, TP53I11, TPD52L1, TPGS2, TPH2, TPPP3, TPST1, TPTE2P1, TRA2B, TRAF6, TRAIP, TRAM1, TRAM1L1, TRAPPC5, TRHDE, TRIB2, TRIM14, TRIM3, TRIOBP,
TRIP4, TRMT2A, TRPC4AP, TRPT1, TSC22D3, TSEN2, TSFM, TSLIG3C, TSPAN16, TSPAN6, TSR2, TTC13, TTC21B, TTC22, TTC33, TTC39B, TTC5, TTC7B, TTLL4, TTPAL, TTTY2, TTTY2B, TTYH1, TUBB2A, TUBBP5,
TUBE1, TUFM, TWSG1, TXNRD1, TYSND1, U2AF1, UBA6, UBA6-DT, UBAC1, UBE2L6, UBE2O, UBE2Q2P1, UBE2Z, UBE3D, UBFD1, UBL7, UBOX5, UBQLN4, UBR2, UBR7, UBXN2B, UBXN4, ULBP1, ULK3, ULK4P1,
ULK4P2, ULK4P3, UNC13B, UNC5B, UNC79, UQCRC1, USP15, USP2, USP25, USP38, USP4, USP42, USP51, USPL1, UTP23, UTP25, UTP6, VEGFC, VEZT, VGLL2, VIRMA, VPS13A, VPS13C, VPS13D, VPS18,
VPS25, VPS36, VPS37A, VPS37D, VPS4A, VPS8, VTI1A, WDFY3-AS2, WDHD1, WDR33, WDR41, WDR7, WDR70, WFDC10A, WFDC12, WIF1, WIPF2, WNT9B, WRAP73, WRNIP1, WSCD2, WWC3, XPR1, XRN2, XTBD1,
XYLB, YARS2, YDJC, YLPM1, YME1L1, YTHDC2, YTHDF2, ZBBX, ZBTB33, ZBTB39, ZBTB45, ZC3H10, ZC3H13, ZC3H7A, ZC3H7B, ZC4H2, ZCCHC3, ZCCHC4, ZDHHC1, ZDHHC18, ZDHHC5, ZDHHC6, ZEB2, ZFAND4, ZFAND5,
ZFAND6, ZFC3H1, ZFP36L1, ZFP64, ZFYVE28, ZMYM3, ZNF114, ZNF133, ZNF140, ZNF180, ZNF197, ZNF211, ZNF212, ZNF219, ZNF221, ZNF256, ZNF266, ZNF268, ZNF280C, ZNF282, ZNF285, ZNF3, ZNF324, ZNF34, ZNF341,
ZNF346, ZNF354A, ZNF398, ZNF425, ZNF428, ZNF462, ZNF490, ZNF501, ZNF502, ZNF526, ZNF548, ZNF554, ZNF555, ZNF568, ZNF582, ZNF585A, ZNF589, ZNF593, ZNF594, ZNF607, ZNF611, ZNF620, ZNF638, ZNF649, ZNF670,
ZNF670-ZNF695, ZNF674, ZNF691, ZNF697, ZNF701, ZNF702P, ZNF746, ZNF765, ZNF767P, ZNF772, ZNF781, ZNF783, ZNF785, ZNF786, ZNF814, ZNF829, ZNF843, ZNF883, ZRANB2, ZSCAN12, ZSCAN25, ZXDB
